protein secretion
Escherichia coli K-12, Gene Ontology annotations

The controlled release of proteins from a cell.

Identifier: GO:0009306
Parent terms: is a protein transport; is a secretion by cell; is a establishment of protein localization to extracellular region; is a protein localization to extracellular region
Child terms with annotated genes: protein secretion by the type II secretion system (16); protein secretion by the type III secretion system (9)
Aspect: biological process
Evidence codes: IBA biological aspect of ancestor; IEA electronic annotation; IMP mutant phenotype

Genes annotated directly (3):
- secA (protein translocation ATPase): involved in, IMP PMID:6279567
- tamA (translocation and assembly module subunit TamA): involved in, IMP PMID:22466966; IBA
- tamB (translocation and assembly module subunit TamB): involved in, IMP PMID:22466966; IEA; IBA

Genes annotated directly: involved in, IEA (11):
flhA, flhB, fliP, fliQ, GspDalpha, gspF, gspK, hofC, hofQ, secE, secG

Further genes annotated to more specific terms (18):
fliH, fliI, fliJ, fliO, fliR, gspC, gspE, gspG, gspH, gspI, gspJ, gspL, nfrB, ppdB, ybaV, yghD, yghE, yghF
